Organism: Candida albicans SC5314
Source: Gene Ontology annotations
Aspect: molecular function
Evidence codes: IBA biological aspect of ancestor

Genes annotated directly: enables, IBA (16):
- HGT1 (Hgt1p)
- HGT10
- HGT12 (Hgt12p)
- HGT13 (Hgt13p)
- HGT14 (Hgt14p)
- HGT16 (Hgt16p)
- HGT17 (Hgt17p)
- HGT2 (Hgt2p)
- HGT3 (Hgt3p)
- HGT4 (glucose sensor)
- HGT5 (Hgt5p)
- HGT6 (hexose transporter)
- HGT7 (Hgt7p)
- HGT8 (Hgt8p)
- HGT9 (Hgt9p)
- MAL31 (maltose permease)

Further genes annotated to more specific terms (1):
CAALFM_C209280CA

GO term: carbohydrate:proton symporter activity
Enables the transfer of a solute or solutes from one side of a membrane to the other according to the reaction: carbohydrate(out) + H+(out) = carbohydrate(in) + H+(in).
Identifier: GO:0005351
Synonyms: proton:sugar symporter activity; sugar:hydrogen symporter activity
Parent terms: is a carbohydrate:monoatomic cation symporter activity; is a solute:proton symporter activity
Child terms with annotated genes: hexose:proton symporter activity (1)
